Relations of Homo sapiens PRF1 in MSigDB transcription factor motif sets, through Pathway Commons

PRF1 has its expression controlled by ETS2; ETV4; GABPA; GABPB2; JUN.